Set: TRYPTOPHAN
Species: Homo sapiens
Database: Harmonizome dataset DGIdb Drug Targets 2026
Link: https://dgidb.org/results?searchType=drug&searchTerms=TRYPTOPHAN
Set type: drug
Association: protein-drug associations by data aggregation and curation
Measurement: association by data aggregation

Genes (8):
- KYAT1 (kynurenine aminotransferase 1)
- SLC22A2 (solute carrier family 22 member 2)
- SLC36A1 (solute carrier family 36 member 1)
- GPR139 (G protein-coupled receptor 139)
- IDO1 (indoleamine 2,3-dioxygenase 1)
- CASR (calcium sensing receptor)
- BAZ2B (bromodomain adjacent to zinc finger domain 2B)
- EHMT2 (euchromatic histone lysine methyltransferase 2)
